Organism: Macaca mulatta
Source: Gene Ontology annotations
Aspect: biological process
Evidence codes: IBA biological aspect of ancestor; IEA electronic annotation

Genes annotated directly (5):
- INPP4A (inositol polyphosphate-4-phosphatase type I A): involved in, IBA
- INPP4B (inositol polyphosphate-4-phosphatase type II B): involved in, IBA
- PPP1R16B (protein phosphatase 1 regulatory subunit 16B): involved in, IBA; IEA
- PTEN (phosphatase and tensin homolog): involved in, IBA
- PTPN13 (protein tyrosine phosphatase non-receptor type 13): involved in, IBA; IEA

Genes annotated directly: involved in, IEA (12):
- MTOR (mechanistic target of rapamycin kinase)
- CEP55 (centrosomal protein 55)
- PIP5K1A (phosphatidylinositol-4-phosphate 5-kinase type 1 alpha)
- NTRK2 (neurotrophic receptor tyrosine kinase 2)
- RRAS (RAS related)
- RICTOR (RPTOR independent companion of MTOR complex 2)
- PIP5K1C (phosphatidylinositol-4-phosphate 5-kinase type 1 gamma)
- PIP5K1B (phosphatidylinositol-4-phosphate 5-kinase type 1 beta)
- FBXL2 (F-box and leucine rich repeat protein 2)
- RAPGEF3 (Rap guanine nucleotide exchange factor 3)
- A0A5F8A3Q1
- DIPK2A (divergent protein kinase domain 2A)

Further genes annotated to more specific terms (165):
PIK3CG, MAZ, BANK1, KDR, FGR, WDR91, FGFR3, RELN, CCL21, ADTRP, IGF1R, CCDC88A, CSF1R, PTPN6, STOX1, TGFBR1, F7H478, CD19, AXL, GFRAL, PIK3AP1, DAG1, PECAM1, NTRK1, PDGFB,
SEMA3E, FLT1, TREM2, RACK1, SIRT1, ITGB1, PDGFA, A0A1D5QE29, LEP, NEDD4, GATA3, BAG4, DDR1, RTN4, HCST, IGF2, UNC5B, HGF, MAGI2, GAS6, JAK2, EPHA8, SIRT7, HCLS1, ADRA2A,
CHI3L1, TGFB1, FN1, EXTL3, USP49, PRKD1, MST1R, PIK3IP1, DDR2, HBEGF, GDF15, TSPYL5, LOC711440, CX3CL1, PARK7, IL1B, VAV1, PIP5KL1, DAB2IP, ADRA2C, SH2B3, MTDH, OSM, IRS2, ANGPT1,
MFHAS1, MMP3, CCL19, MUL1, NKX3-1, THBS1, IGF1, VAV2, ARRB2, AGT, PIK3R5, AIM2, FERMT2, PINK1, FGFR1, GPER1, PDGFRA, PRR5L, PLEKHA1, HPSE, RAMP3, INS, LEMD2, SFRP5, EPHA7,
INSR, CSF3, INPP5K, C1QBP, EGFR, FAM110C, ADRA2B, F2RL1, NTRK3, RET, VAV3, ENG, AKR1C1, CASS4, HYAL2, MYOC, CALCR, NHERF1, CBL, PLXNB1, SPRY2, TGFB2, FSHR, AMBRA1, SELP,
F2R, CCR7, FKBP5, HAX1, MYDGF, PHLDA3, STAMBP, PIK3CA, A0A1D5Q6Q1, PDGFC, DDIT3, EGF, FLCN, IL1R1, TYRO3, RYK, PTPN11, PDGFD, PHLPP1, SRC, THPO, PDPK1, PDGFRB, GCNT2, PROS1,
IL18, NOP53, SEMA4D, CCL5, PTPRJ, WNT16, IL26, LTK, PIK3CB, NTF3, AKT1, MSTN, PRR5, TEK, NOX4

GO term: regulation of phosphatidylinositol 3-kinase/protein kinase B signal transduction
Any process that modulates the frequency, rate or extent of phosphatidylinositol 3-kinase/protein kinase B signal transduction.
Identifier: GO:0051896
Synonyms: regulation of phosphatidylinositol 3-kinase signaling/protein kinase B signal transduction; regulation of PI3K-PKB/Akt pathway; regulation of PI3K/Akt signal transduction; regulation of PI3K/PKB signal transduction
Parent terms: is a regulation of intracellular signal transduction
Regulates: regulates phosphatidylinositol 3-kinase/protein kinase B signal transduction
Child terms with annotated genes: positive regulation of phosphatidylinositol 3-kinase/protein kinase B signal transduction (136); negative regulation of phosphatidylinositol 3-kinase/protein kinase B signal transduction (36)
